Organism: Mus musculus
Source: Rat Genome Database disease ontology annotations
Evidence codes: IDA direct assay; IEP expression pattern; ISO sequence orthology

Genes annotated directly (10):
- Chd1l (chromodomain helicase DNA binding protein 1-like): ISO from ClinVar PMID:27657687
- Col4a3 (collagen, type IV, alpha 3): ISO from ClinVar PMID:11044206; ISO from ClinVar PMID:12028435; ISO from CTD PMID:12631109 | susceptibility, ISO PMID:7987301
- Col4a4 (collagen, type IV, alpha 4): ISO from ClinVar PMID:11685592
- Col4a5 (collagen, type IV, alpha 5): ISO from ClinVar PMID:10094548; ISO PMID:2349482
- H2-Eb1 (histocompatibility 2, class II antigen E beta): susceptibility, ISO PMID:15182324
- Il1b (interleukin 1 beta): IDA PMID:22937108
- Mmp12 (matrix metallopeptidase 12): IEP PMID:16816359
- Mmp3 (matrix metallopeptidase 3): IEP PMID:16509766
- Myh9 (myosin, heavy polypeptide 9, non-muscle): ISO from CTD PMID:10973259
- Myo15a (myosin XVA): ISO from ClinVar PMID:28492532

Further genes annotated to more specific terms (6):
- Cacna1d (calcium channel, voltage-dependent, L type, alpha 1D subunit)
- Ccr1 (C-C motif chemokine receptor 1)
- Fn1 (fibronectin 1)
- Mpv17 (MpV17 mitochondrial inner membrane protein)
- Msr1 (macrophage scavenger receptor 1)
- Zc3h12c (zinc finger CCCH type containing 12C)

Disease: Alport syndrome
A syndrome disease that is characterized by glomerulonephritis, end-stage kidney disease, and hearing loss.
Identifier: DOID:10983
Synonyms: Alport's syndrome; congenital hereditary hematuria; DISEASE OF GLOMERULAR BASEMENT MEMBRANE; familial nephritis; hematuria nephropathy deafness syndrome; hematuric hereditary nephritis
Parent terms: is a monogenic disease; is a nephritis; is a syndrome; is a collagen disease; is a Urogenital Abnormalities
Child terms with annotated genes: Alport syndrome 3B (1); Alport syndrome 3A (4); Alport syndrome 2 (5); X-linked Alport syndrome (5)
